microRNA set: OAS antiviral response
Species: Homo sapiens
Database: miEAA, miRPathDB Reactome mature

microRNAs (2):
hsa-miR-409-3p, hsa-miR-29a-3p
